microRNA set: Dbc1
Species: Mus musculus
Database: miEAA, miRTarBase mature

microRNAs (2):
mmu-let-7b-5p, mmu-miR-34b-5p
